Compound: PD134439
Species: Homo sapiens
Database: Probes & Drugs

Targets (17):
- MAOA (monoamine oxidase A): biochemical pActivity 5.46
- MAOB (monoamine oxidase B): biochemical pActivity 8.59; cellular pActivity 8.42
- MEN1 (menin 1): biochemical pActivity 5.6
- CA7 (carbonic anhydrase 7): biochemical pActivity 4.82
- CA2 (carbonic anhydrase 2): biochemical pActivity 4.3
- CA13 (carbonic anhydrase 13): biochemical pActivity 5.14
- CA14 (carbonic anhydrase 14): biochemical pActivity 5.25
- NPC1 (NPC intracellular cholesterol transporter 1): biochemical pActivity 5.6
- CA3 (carbonic anhydrase 3): biochemical pActivity 5.09
- CA15: biochemical pActivity 5.34
- CA12 (carbonic anhydrase 12): biochemical pActivity 5.19
- CA4 (carbonic anhydrase 4): biochemical pActivity 5.24
- MTNR1A (melatonin receptor 1A): biochemical pActivity 6.35
- CA1 (carbonic anhydrase 1): biochemical pActivity 4.57
- KMT2A (lysine methyltransferase 2A): biochemical pActivity 5.6
- CA9 (carbonic anhydrase 9): biochemical pActivity 5.37
- CA6 (carbonic anhydrase 6): biochemical pActivity 4.03
